# anti-Mullerian hormone receptor activity

Organism: Macaca mulatta
Source: Gene Ontology annotations
Aspect: molecular function
Evidence codes: IEA electronic annotation

Combining with anti-Mullerian hormone to initiate a change in cell activity.

Genes annotated directly (1):
- AMHR2 (anti-Mullerian hormone receptor type 2): enables, IEA

Identifier: GO:1990272
Parent terms: is a protein-hormone receptor activity
